SNAPC2 (small nuclear RNA activating complex polypeptide 2)
Homo sapiens, ChEA3 tissue library, heart

Content: genes co-expressed with the factor in samples of this tissue

Co-expressed genes (300):
R3HDM4, RPUSD1, PPP1R14B, KLF16, YDJC, YIF1B, CHMP1A, SLC75A1, MPG, GPX1, LAGE3, RABAC1, MAP2K2, DRAP1, DDX49, GNB2, SMPD2, CD320, ITPA, SAC3D1, COMMD5, NCLN, RFNG, REXO4, TPRA1,
ZMYND19, FKBP8, CARD19, B4GALT2, NFKBIL1, SLC52A2, TBCB, GIPC1, TRAF7, SIRT6, PTDSS2, GPR137, GFUS, LMAN2, TADA3, ZNF408, METTL26, TRABD, BRMS1, RGS19, SLC39A3, TPD52L2, ACD, VKORC1, B3GAT3,
ZNF598, RNF113A, TMEM115, PRELID1, SPATA2L, RBM42, YIF1A, APRT, AP2S1, DPM2, DNAL4, SCAF1, RBCK1, MAPK7, SURF2, STX5, HRAS, ZFPL1, ARHGDIA, CYBA, CTDP1, SYDE1, PSMB5, AGAP3, AP2A1,
NHP2, ARF5, STX10, PEX16, CLPP, CORO1B, DNPH1, VARS1, NELFB, HGH1, SLC66A1, OXLD1, ZDHHC12, NAA10, PGLS, BOP1, ATAD3A, AGTRAP, RHBDD3, KPTN, EIF5A, TRMT61A, RPS6KA4, MRPL43, LMF2,
RHOG, SLC45A3, BCAP31, MAP1S, XKR8, TMEM250, CCM2, YKT6, LRFN4, SLC39A1, IFI27L1, FAAP100, INF2, TBL3, URM1, MLST8, MOSPD3, MVB12A, TMEM208, PPP1R37, TRIP6, CTU2, FBXW9, ZNF579, ZNF668,
SDF4, ZDHHC8, CCDC137, CDIPT, RIC8A, TAX1BP3, RHOC, NOC2L, BACC1, CD2BP2, SPATC1L, WDR46, LRRC14, TRMT2A, CUTA, TSPAN17, GRB2, ABHD12, MIER2, PNKP, LRFN3, GNL1, NT5C, CD99, TMEM150A,
PEPD, BORCS8-MEF2B, COASY, HPS1, PEF1, TBC1D10B, MED26, ARMC6, CCDC71, ZC3H3, RAB24, SHKBP1, PFDN2, TBCC, STRN4, ARPC4, NCDN, ISOC2, PGAP6, DRG2, LYPLA2, FUOM, EIF3I, NADK, SLC38A10,
SDHAF1, IFI27L2, FKBPL, MRPS34, B4GALT3, GDI1, TRAPPC14, COPE, DDA1, PPP4C, FRMD8, KCTD17, PSMD3, TSSC4, INTS15, SLC27A4, EHD1, SLC12A9, SART1, GALK1, ELP6, FDX2, LRP3, GNAI2, BAK1,
BAX, AKR7A2, AP2M1, CCDC51, TMEM222, RFXANK, PPP1CA, B4GALT7, AGPAT1, PYCR3, PMM1, PES1, LAMTOR1, TRIR, SHISA5, PUF60, FAM32A, ABHD8, ZNHIT1, PEX10, IRAK1, TMEM9, CANT1, ARL8A, PFN1,
EVA1B, REXO1, CNPY3, FTSJ1, UBTD1, ATG4B, UBE2Z, CLIC1, EIF3G, CHPF, WRAP73, GUK1, KATNB1, ABCD1, NMRAL1, ATP13A1, DCUN1D5, PSMB4, DCTPP1, RAB40C, IL17RE, ZNF777, DDX54, C19orf53, GLI4,
MANBAL, RCE1, CDR2L, MOGS, CDC42EP1, FAM50A, SNX17, EIF4EBP1, BBC3, SZRD1, CHID1, PHF23, MRPL28, ADAT3, DGKQ, ZNF787, PPCDC, ZNF319, SLC25A22, FLYWCH2, SF3B5, ETHE1, CDK5, PIAS4, TSSK6,
UCK1, SIGMAR1, DGCR6L, PTMS, TELO2, HDAC7, MRPL49, MED15, SSH3, BYSL, SCAMP2, TTLL12, ADCK5, ATP6V0B, APH1A, AP2A2, FBXL6, SORBS3, BCAR1, WDR83OS, RETREG2, BBLN, LRRC42, AKT1S1, VAT1
